microRNA set: sterol esterase activity
Species: Homo sapiens
Database: miEAA, miRPathDB GO Molecular function mature

microRNAs (1):
- hsa-miR-744-5p
